# Inactivation of CSF3 (G-CSF) signaling

Organism: Rattus norvegicus
Source: Reactome, Enrichment Map gene sets
Note: members projected from human orthologs

Genes (20):
Csf3, Cul5, Elob, Eloc, Hck, Jak1, Jak2, Lyn, Rnf7, Rps27a, Socs1, Socs3, Syk, Tyk2, Ubb, Ubbl1, Ubc, Ube2d1, Ube2d2, Ube2d3

Identifier: 10187093
